Phenotype: chemical compound accumulation: decreased (copper cation)
Species: Candida albicans SC5314
Database: Candida Genome Database phenotype annotations
Parent terms: is a chemical compound accumulation: decreased

Genes whose perturbation gives this phenotype (2):
- ALS3 (adhesin ALS3): null, homozygous diploid, classical genetics PMID:27189057
- ALS1 (adhesin factor ALS1): null, homozygous diploid, classical genetics PMID:27189057
